Organism: Homo sapiens
Source: Harmonizome dataset NURSA Protein Complexes
Set type: protein complex
Association: protein-protein complex associations by identification of protein in complex recovered using IP-MS
Measurement: protein complex by immuno-precipitation followed by mass spectrometry

Genes (50):
- ACTG1 (actin gamma 1)
- ACTG2 (actin gamma 2, smooth muscle)
- ARHGAP17 (Rho GTPase activating protein 17)
- ARHGEF5 (Rho guanine nucleotide exchange factor 5)
- C4B (complement C4B (Chido/Rodgers blood group))
- CCDC25 (coiled-coil domain containing 25)
- CDK5RAP3 (CDK5 regulatory subunit associated protein 3)
- CEP55 (centrosomal protein 55)
- CNOT1 (CCR4-NOT transcription complex subunit 1)
- DCD (dermcidin)
- DDX5 (DEAD-box helicase 5)
- EEF1A1 (eukaryotic translation elongation factor 1 alpha 1)
- EEF1A2 (eukaryotic translation elongation factor 1 alpha 2)
- EIF3C (eukaryotic translation initiation factor 3 subunit C)
- FHL3 (four and a half LIM domains 3)
- FLNA (filamin A)
- GFPT1 (glutamine--fructose-6-phosphate transaminase 1)
- HCFC1 (host cell factor C1)
- HDAC2 (histone deacetylase 2)
- HNRNPU (heterogeneous nuclear ribonucleoprotein U)
- HSP90AA1 (heat shock protein 90 alpha family class A member 1)
- HSP90AB1 (heat shock protein 90 alpha family class B member 1)
- HSPA1A (heat shock protein family A (Hsp70) member 1A)
- HSPA1B (heat shock protein family A (Hsp70) member 1B)
- HSPA2 (heat shock protein family A (Hsp70) member 2)
- HSPA5 (heat shock protein family A (Hsp70) member 5)
- HSPA6 (heat shock protein family A (Hsp70) member 6)
- HSPA8 (heat shock protein family A (Hsp70) member 8)
- HSPB1 (heat shock protein family B (small) member 1)
- IQGAP1 (IQ motif containing GTPase activating protein 1)
- KARS1 (lysyl-tRNA synthetase 1)
- MGA (MAX dimerization protein MGA)
- NDRG1 (N-myc downstream regulated 1)
- NSUN4 (NOP2/Sun RNA methyltransferase 4)
- PCMT1 (protein-L-isoaspartate (D-aspartate) O-methyltransferase)
- RBBP7 (RB binding protein 7, chromatin remodeling factor)
- RPLP2 (ribosomal protein lateral stalk subunit P2)
- RUVBL1 (RuvB like AAA ATPase 1)
- RUVBL2 (RuvB like AAA ATPase 2)
- SHANK1 (SH3 and multiple ankyrin repeat domains 1)
- TTI1 (TELO2 interacting protein 1)
- TUBA1C (tubulin alpha 1c)
- TUBA3E (tubulin alpha 3e)
- TUBA4A (tubulin alpha 4a)
- TUBB (tubulin beta class I)
- TUBB2A (tubulin beta 2A class IIa)
- TUBB4B (tubulin beta 4B class IVb)
- TUBB6 (tubulin beta 6 class V)
- UFL1 (UFM1 specific ligase 1)
- VIM (vimentin)

Set: BL8691 (ARHGEF5)
